innervation
Homo sapiens, miEAA, miRPathDB GO Biological process mature

microRNAs (2):
hsa-miR-3678-3p, hsa-miR-218-5p
